microRNA set: Chronic Fatigue Syndrome
Species: Homo sapiens
Database: miEAA, HMDD precursor

microRNAs (1):
hsa-mir-99b
